Organism: Homo sapiens
Source: DisGeNET, all sources
Class: Disease or Syndrome

Score 0.3 or more (1):
CST3

Score 0.1 to 0.3 (1):
- ITM2B (integral membrane protein 2B)

Score below 0.1, mostly text-mined (16):
APP, ACTB, APOE, CD68, CTSD, FAP, FN1, GFAP, HSPG2, ITGAX, PTPRC, SDC2, SPP1, SYP, TSHZ1, HSPB8

Disease: Familial Cerebral Amyloid Angiopathy
UMLS: C0268393
